Lysine/T2SS iModulon
Escherichia coli K-12 MG1655, iModulonDB, dataset modulome

Regulator: ArgP
Function: Lysine transport and biosynthesis; type II secretion system
Category: Amino Acid Metabolism
Overlap with the known regulon: precision 27%, recall 46%
Method: independent component analysis of an RNA expression compendium
Expression variance explained: 0.59%

Member genes:
- dapB (b0031): 4-hydroxy-tetrahydrodipicolinate reductase [Amino acid transport and metabolism]
- dapD (b0166): tetrahydrodipicolinate succinylase [Amino acid transport and metabolism]
- hha (b0460): hemolysin expression modulating protein [Transcription]
- tomB (b0461): protein that modulates Hha toxicity [Replication, recombination and repair]
- gdhA (b1761): glutamate dehydrogenase [Amino acid transport and metabolism]
- sdiA (b1916): DNA-binding transcriptional dual regulator SdiA [Transcription]
- lysP (b2156): lysine:H(+) symporter [Amino acid transport and metabolism]
- lysA (b2838): diaminopimelate decarboxylase [Amino acid transport and metabolism]
- gspC (b3324): Type II secretion system protein GspC [Intracellular trafficking, secretion, and vesicular transport]
- gspD (b3325): Type II secretion system protein GspD [Cell motility]
- gspE (b3326): Type II secretion system protein GspE [Cell motility]
- gspF (b3327): Type II secretion system protein GspF [Intracellular trafficking, secretion, and vesicular transport]
- gspG (b3328): Type II secretion system protein GspG [Intracellular trafficking, secretion, and vesicular transport]
- gspH (b3329): Type II secretion system protein GspH [Intracellular trafficking, secretion, and vesicular transport]
- glgP (b3428): glycogen phosphorylase [Carbohydrate transport and metabolism]
- glgA (b3429): glycogen synthase [Nucleotide transport and metabolism]
- glgC (b3430): glucose-1-phosphate adenylyltransferase [Nucleotide transport and metabolism]
- glgX (b3431): limit dextrin alpha-1,6-glucohydrolase [Carbohydrate transport and metabolism]
- glgB (b3432): 1,4-alpha-glucan branching enzyme [Carbohydrate transport and metabolism]
- asd (b3433): aspartate-semialdehyde dehydrogenase [Amino acid transport and metabolism]
- yjbD (b4023): conserved protein YjbD [Function unknown]
- lysC (b4024): aspartate kinase III [Amino acid transport and metabolism]
